Influenza A virus (A/swine/Wisconsin/1/1961(H1N1)): curated Gene Ontology annotations
Source: UniProt-GOA
Evidence codes: ISS sequence or structural similarity

host cell cytoplasm (cellular component, GO:0030430)
- PA (Protein PA-X): located in, ISS

host cell nucleus (cellular component, GO:0042025)
- PA: located in, ISS

symbiont-mediated suppression of host cytoplasmic pattern recognition receptor signaling pathway via inhibition of MAVS activity (biological process, GO:0039545)
- PB1 (Protein PB1-F2): involved in, ISS
